neurodevelopmental disorder with speech delay, movement abnormalities, and seizures
Xenopus laevis, Alliance of Genome Resources disease annotations

An autosomal dominant intellectual developmental disorder characterized by motor delay with mildly delayed walking, variably impaired intellectual development with poor or absent speech, behavioral abnormalities, early-onset seizures, and movement abnormalities, including tremor, ataxia, and dyskinesias that has material basis in heterozygous mutation in the UNC13A gene on chromosome 19p13.

Identifier: DOID:0061253
Parent terms: is a autosomal dominant intellectual developmental disorder
Evidence codes: IEA electronic annotation

Associated genes (2):
- unc13a.L (unc-13 homolog A L homeolog): implicated via orthology, IEA based on UNC13A (Hsa)
- unc13a.S (unc-13 homolog A S homeolog): implicated via orthology, IEA based on UNC13A (Hsa)
